Organism: Homo sapiens
Source: Probes & Drugs

Targets (7):
- ALDH1A1 (aldehyde dehydrogenase 1 family member A1): biochemical pActivity 5.55
- GAA (alpha glucosidase): biochemical pActivity 5.45
- HCRTR1 (hypocretin receptor 1): cellular pActivity 5.3
- KDM4E (lysine demethylase 4E): biochemical pActivity 4.9
- KMT2A (lysine methyltransferase 2A): biochemical pActivity 4.5
- MEN1 (menin 1): biochemical pActivity 4.5
- POLB (DNA polymerase beta): biochemical pActivity 6.5

Compound: PD148708
